Organism: Homo sapiens
Source: Harmonizome dataset GO Biological Process Annotations 2023
Set type: biological process
Association: gene-biological process associations from curated gene annotations
Measurement: association by literature curation

Genes (6):
CD14, EHHADH, MAPK14, RELA, TIRAP, TLR2

Gene set: cellular response to lipoteichoic acid
Any process that results in a change in state or activity of a cell (in terms of movement, secretion, enzyme production, gene expression, etc.) as a result of a lipoteichoic acid stimulus; lipoteichoic acid is a major component of the cell wall of gram-positive bacteria and typically consists of a chain of glycerol-phosphate repeating units linked to a glycolipid anchor. (Gene Ontology, GO_0071223)
Link: http://amigo.geneontology.org/amigo/term/GO_0071223
